Organism: Homo sapiens
Source: Harmonizome dataset GO Biological Process Annotations 2023
Set type: biological process
Association: gene-biological process associations from curated gene annotations
Measurement: association by literature curation

Genes (7):
CITED2, DHX37, NR5A1, SOX9, SRY, WNT4, WT1

Gene list: regulation of male gonad development
Any process that modulates the frequency, rate or extent of male gonad development. (Gene Ontology, GO_2000018)
Link: http://amigo.geneontology.org/amigo/term/GO_2000018
